GTF3C1
Homo sapiens, miEAA, miRTarBase mature

microRNAs (65):
- hsa-let-7a-5p
- hsa-let-7b-5p
- hsa-let-7c-5p
- hsa-let-7e-5p
- hsa-miR-1207-5p
- hsa-miR-1249-5p
- hsa-miR-1260b
- hsa-miR-1273h-5p
- hsa-miR-1296-5p
- hsa-miR-1321
- hsa-miR-149-3p
- hsa-miR-16-5p
- hsa-miR-1911-3p
- hsa-miR-30b-3p
- hsa-miR-3192-5p
- hsa-miR-324-5p
- hsa-miR-34a-5p
- hsa-miR-3650
- hsa-miR-3652
- hsa-miR-3688-5p
- hsa-miR-3689a-3p
- hsa-miR-3689b-3p
- hsa-miR-3689c
- hsa-miR-3937
- hsa-miR-4430
- hsa-miR-4433a-3p
- hsa-miR-4433b-3p
- hsa-miR-4505
- hsa-miR-4510
- hsa-miR-4514
- hsa-miR-4645-5p
- hsa-miR-4673
- hsa-miR-4692
- hsa-miR-4722-5p
- hsa-miR-4728-5p
- hsa-miR-4736
- hsa-miR-4739
- hsa-miR-4756-5p
- hsa-miR-4763-3p
- hsa-miR-484
- hsa-miR-5787
- hsa-miR-598-3p
- hsa-miR-6127
- hsa-miR-6129
- hsa-miR-6130
- hsa-miR-6133
- hsa-miR-615-3p
- hsa-miR-644a
- hsa-miR-6779-5p
- hsa-miR-6780a-5p
- hsa-miR-6785-5p
- hsa-miR-6797-5p
- hsa-miR-6799-5p
- hsa-miR-6808-5p
- hsa-miR-6842-3p
- hsa-miR-6883-5p
- hsa-miR-6893-5p
- hsa-miR-7106-5p
- hsa-miR-7150
- hsa-miR-760
- hsa-miR-891a-3p
- hsa-miR-92a-3p
- hsa-miR-935
- hsa-miR-940
- hsa-miR-941
